Pathway: putrescine degradation III
Species: Homo sapiens
Database: HumanCyc, ConsensusPathDB

Genes (10):
ALDH1B1, ALDH2, ALDH3A1, ALDH3A2, ALDH3B1, ALDH3B2, MAOA, MAOB, SAT1, SAT2
